positive regulation of CD4-positive, CD25-positive, alpha-beta regulatory T cell differentiation
Rattus norvegicus, Gene Ontology annotations

Any process that activates or increases the frequency, rate or extent of differentiation of CD4-positive, CD25-positive, alpha-beta regulatory T cells.

Identifier: GO:0032831
Synonyms: positive regulation of CD4-positive, CD25-positive, alpha-beta regulatory T lymphocyte differentiation; positive regulation of CD4-positive, CD25-positive, alpha-beta regulatory T-cell differentiation; positive regulation of CD4-positive, CD25-positive, alpha-beta regulatory T-lymphocyte differentiation; up regulation of CD4-positive, CD25-positive, alpha-beta regulatory T cell differentiation; up-regulation of CD4-positive, CD25-positive, alpha-beta regulatory T cell differentiation; upregulation of CD4-positive, CD25-positive, alpha-beta regulatory T cell differentiation
Parent terms: is a regulation of CD4-positive, CD25-positive, alpha-beta regulatory T cell differentiation; is a positive regulation of CD4-positive, alpha-beta T cell differentiation; is a positive regulation of regulatory T cell differentiation
Regulates: positively regulates CD4-positive, CD25-positive, alpha-beta regulatory T cell differentiation
Aspect: biological process
Evidence codes: IEA electronic annotation; IMP mutant phenotype; ISO sequence orthology; ISS sequence or structural similarity

Genes annotated directly (6):
- RT1-Db1 (RT1 class II, locus Db1): involved in, ISO
- Il2rg (interleukin 2 receptor subunit gamma): acts upstream of or within, ISO
- Foxp3 (forkhead box P3): acts upstream of or within, ISO
- RT1-Da (RT1 class II, locus Da): involved in, ISO
- Gimap5 (GTPase, IMAP family member 5): involved in, IMP PMID:15778366
- Klhl25 (kelch-like family member 25): involved in, ISS; IEA; ISO
